# RO0317888-000

Organism: Homo sapiens
Source: Probes & Drugs

Targets (13):
- DCTPP1 (dCTP pyrophosphatase 1): inhibitor; biochemical pActivity 5.73
- GSK3A (glycogen synthase kinase 3 alpha): inhibitor; biochemical pActivity 6.16
- GSK3B (glycogen synthase kinase 3 beta): inhibitor; biochemical pActivity 6.24
- PRKACA (protein kinase cAMP-activated catalytic subunit alpha): biochemical pActivity 5.03
- PRKCA (protein kinase C alpha): biochemical pActivity 7.26
- PRKCB (protein kinase C beta): biochemical pActivity 7.26
- PRKCD (protein kinase C delta): biochemical pActivity 7.26
- PRKCE (protein kinase C epsilon): biochemical pActivity 7.26
- PRKCG (protein kinase C gamma): biochemical pActivity 7.26
- PRKCH (protein kinase C eta): biochemical pActivity 7.26
- PRKCQ (protein kinase C theta): biochemical pActivity 7.26
- PRKCZ (protein kinase C zeta): biochemical pActivity 7.26
- RPS6KA6 (ribosomal protein S6 kinase A6): inhibitor; biochemical pActivity 6.45
